Organism: Homo sapiens
Source: Enrichr library Virus-Host PPI P-HIPSTer 2020
Set type: human proteins that interact, or are predicted to interact, with a virus or viral protein
Resource: http://phipster.org/

Genes (36):
- FN1 (fibronectin 1)
- BRCA1 (BRCA1 DNA repair associated)
- GRB2 (growth factor receptor bound protein 2)
- GSK3B (glycogen synthase kinase 3 beta)
- CD55 (CD55 molecule (Cromer blood group))
- YWHAG (tyrosine 3-monooxygenase/tryptophan 5-monooxygenase activation protein gamma)
- UBD (ubiquitin like modifier D)
- SUMO2 (small ubiquitin like modifier 2)
- EZR (ezrin)
- CSNK2A1 (casein kinase 2 alpha 1)
- YWHAE (tyrosine 3-monooxygenase/tryptophan 5-monooxygenase activation protein epsilon)
- YWHAH (tyrosine 3-monooxygenase/tryptophan 5-monooxygenase activation protein eta)
- SRPK2 (SRSF protein kinase 2)
- BAG3 (BAG cochaperone 3)
- YWHAQ (tyrosine 3-monooxygenase/tryptophan 5-monooxygenase activation protein theta)
- CDK2 (cyclin dependent kinase 2)
- YWHAB (tyrosine 3-monooxygenase/tryptophan 5-monooxygenase activation protein beta)
- UBC (ubiquitin C)
- ITGA4 (integrin subunit alpha 4)
- ATM (ATM serine/threonine kinase)
- EP300 (EP300 lysine acetyltransferase)
- NPM1 (nucleophosmin 1)
- TRIB3 (tribbles pseudokinase 3)
- VARS1 (valyl-tRNA synthetase 1)
- VCAM1 (vascular cell adhesion molecule 1)
- SFN (stratifin)
- APP (amyloid beta precursor protein)
- HSPA5 (heat shock protein family A (Hsp70) member 5)
- PFAS (phosphoribosylformylglycinamidine synthase)
- ICAM1 (intercellular adhesion molecule 1)
- STAT3 (signal transducer and activator of transcription 3)
- CUL1 (cullin 1)
- CD8A (CD8 subunit alpha)
- STAT1 (signal transducer and activator of transcription 1)
- YWHAZ (tyrosine 3-monooxygenase/tryptophan 5-monooxygenase activation protein zeta)
- SRC (SRC proto-oncogene, non-receptor tyrosine kinase)

Set: Human rhinovirus A50 1D
